Organism: Rattus norvegicus
Source: Gene Ontology annotations
Aspect: biological process
Evidence codes: IMP mutant phenotype

Genes annotated directly (1):
- Btk (Bruton tyrosine kinase): involved in, IMP PMID:32484067

GO term: monocyte proliferation
The expansion of a monocyte population by cell division.
Identifier: GO:0061516
Parent terms: is a leukocyte proliferation
